disease of metabolism
Rattus norvegicus, Rat Genome Database disease ontology annotations

A disease that involves errors in metabolic processes of building or degradation of molecules.

Identifier: DOID:0014667
Synonyms: metabolic disease; metabolic diseases; thesaurismoses; thesaurismosis
Parent terms: is a Nutritional and Metabolic Diseases
Child terms with annotated genes: mineral metabolism disease (335); acquired metabolic disease (1840); phosphorus metabolism disease (34); lipid metabolism disorder (1038); inherited metabolic disorder (3038); Proteostasis Deficiencies (567); Wasting Syndrome (4); Metabolic Bone Diseases (256); Metabolic Skin Diseases (52); Malabsorption Syndromes (157); Water-Electrolyte Imbalance (125); Metabolic Brain Diseases (442); Metabolic Syndrome (170); Hyperlactatemia (2); Acid-Base Imbalance (167); DNA Repair-Deficiency Disorders (209)
Further genes annotated only to more specific terms: 4064
Evidence codes: IEP expression pattern; ISO sequence orthology; ISS sequence or structural similarity

Genes annotated directly (20):
- Adrb2 (adrenoceptor beta 2): susceptibility, ISO PMID:16082424
- Ahr (aryl hydrocarbon receptor): ISO from CTD PMID:25768209
- Baat (bile acid CoA:amino acid N-acyltransferase): susceptibility, ISO PMID:12704386
- Crp (C-reactive protein): ISO from CTD PMID:19131468
- Dsg1 (desmoglein 1): ISO from CTD PMID:23974871
- Ephx1 (epoxide hydrolase 1): ISO PMID:12878321
- Esrra (estrogen related receptor, alpha): ISO from CTD PMID:16515477
- Etfdh (electron transfer flavoprotein dehydrogenase): ISO from CTD PMID:17050691
- Hspa8 (heat shock protein family A (Hsp70) member 8): IEP PMID:10469394
- Htr2a (5-hydroxytryptamine receptor 2A): ISO from CTD PMID:19142110
- Ins2 (insulin 2): ISO from CTD PMID:19131468; ISO PMID:22151886
- Lmna (lamin A/C): ISO from ClinVar PMID:28492532
- Nbn (nibrin): ISO PMID:9590180
- Pon1 (paraoxonase 1): ISO from CTD PMID:28396702
- Pparg (peroxisome proliferator-activated receptor gamma): ISO from CTD PMID:19589179
- Ptpn11 (protein tyrosine phosphatase, non-receptor type 11): ISS from MouseDO
- Srebf1 (sterol regulatory element binding transcription factor 1): ISO PMID:10600799 | susceptibility, ISO PMID:18692268
- Srebf2 (sterol regulatory element binding transcription factor 2): ISO PMID:10600799
- Tjp2 (tight junction protein 2): susceptibility, ISO PMID:12704386
- Upb1 (beta-ureidopropionase 1): ISO from CTD PMID:18853477

Genes annotated directly: ISO from ClinVar (4):
- Pts (6-pyruvoyl-tetrahydropterin synthase)
- Spg11 (SPG11 vesicle trafficking associated, spatacsin)
- Col4a1 (collagen type IV alpha 1 chain)
- Cpt1a (carnitine palmitoyltransferase 1A)
